# type 5 metabotropic glutamate receptor binding (GO:0031802)

Organism: Homo sapiens
Source: miEAA, GO Annotations indirect mature

microRNAs (70):
hsa-let-7a-2-3p, hsa-let-7g-3p, hsa-miR-106a-5p, hsa-miR-106b-5p, hsa-miR-1208, hsa-miR-125a-3p, hsa-miR-125b-1-3p, hsa-miR-1260a, hsa-miR-1260b, hsa-miR-128-3p, hsa-miR-130a-3p, hsa-miR-130b-3p, hsa-miR-148a-3p, hsa-miR-148b-3p, hsa-miR-16-5p, hsa-miR-17-5p, hsa-miR-188-3p, hsa-miR-192-5p, hsa-miR-193b-3p, hsa-miR-203a-3p, hsa-miR-20a-5p, hsa-miR-20b-5p, hsa-miR-215-5p, hsa-miR-221-5p, hsa-miR-222-5p,
hsa-miR-301a-3p, hsa-miR-301b-3p, hsa-miR-302a-5p, hsa-miR-3156-3p, hsa-miR-34c-3p, hsa-miR-3666, hsa-miR-3680-5p, hsa-miR-382-5p, hsa-miR-3924, hsa-miR-409-3p, hsa-miR-4295, hsa-miR-431-5p, hsa-miR-4477a, hsa-miR-454-3p, hsa-miR-4719, hsa-miR-4798-3p, hsa-miR-490-3p, hsa-miR-495-3p, hsa-miR-500a-3p, hsa-miR-506-5p, hsa-miR-519a-3p, hsa-miR-519b-3p, hsa-miR-519c-3p, hsa-miR-519d-3p, hsa-miR-520g-3p,
hsa-miR-520h, hsa-miR-526b-3p, hsa-miR-548aj-5p, hsa-miR-548f-5p, hsa-miR-548g-5p, hsa-miR-548x-5p, hsa-miR-5580-3p, hsa-miR-5680, hsa-miR-5688, hsa-miR-584-5p, hsa-miR-615-3p, hsa-miR-6755-3p, hsa-miR-6760-3p, hsa-miR-6868-5p, hsa-miR-7-1-3p, hsa-miR-7-2-3p, hsa-miR-8073, hsa-miR-892c-5p, hsa-miR-93-3p, hsa-miR-93-5p
